Gene list: proton-transporting atp synthase activity, rotational mechanism
Species: Homo sapiens
Database: Harmonizome dataset GO Molecular Function Annotations
Description: Catalysis of the transfer of protons from one side of a membrane to the other according to the reaction: ADP + H2O + phosphate + H+(in) = ATP + H+(out), by a rotational mechanism. (Gene Ontology, GO_0046933)
Link: http://amigo.geneontology.org/amigo/term/GO:0046933
Set type: molecular function
Association: gene-molecular function associations from curated gene annotations
Measurement: association by literature curation

Genes (10):
ATP5F1A, ATP5F1B, ATP5F1C, ATP5F1D, ATP5F1E, ATP5PB, ATP5PO, ATP6AP1, ATP6AP1L, ATP6V0C
